Organism: Homo sapiens
Source: Harmonizome dataset Pathway Commons Protein-Protein Interactions
Set type: interacting protein
Association: protein-protein associations from low-throughput or high-throughput protein-protein interaction data
Measurement: association by data aggregation

Genes (1161):
RBM19 CPT2 TUBA1B FAF2 DARS2 DDX6 TMX1 MED15 FBXW11 PCNA SNRPD1 AGO1 API5 PPIG CCT7 LSM14B POLD1 LSM3 MED13 NAP1L1 HNRNPD TOMM70 NASP TAF2 CDK19
EEF1A2 HNRNPK AUH EIF3I CCNH PARP1 MTHFD1 PABPC1 CAPZA1 DHRS7B FAR1 NAT10 HSPA1B HNRNPF EFTUD2 RBM15 CRYBG1 SMC3 POLG IKBKE CHD9 NDUFA5 SFPQ PATL1 SLC16A1
PHGDH TAF6 RPN2 POLRMT TAF4 PDCD2 DNAJA4 CCT4 C1QBP HSPA1L CEP57 PNKP DYNLL1 SNRPB2 IRS4 DDX3Y EMD PBXIP1 MYL12A LUC7L EWSR1 UQCRC2 MED6 REPIN1 RPA1
RPAP2 LRRC59 KPNA4 EIF4H DDX47 DDX46 METTL3 TSLIG3A HYOU1 HNRNPA0 DNMT3A ANAPC1 HEATR1 SF3A3 CCDC47 SKIC8 LYPLAL1 TMED1 RBMX CCT3 ATP5F1D H3-3A SUB1 GID8 ELOB
AKAP8L RBBP4 HNRNPA3 PSMD2 MED28 HSPD1 TUBB4A EIF4EBP3 DICER1 NOP56 MSH6 RAB1B COX4I1 MBD3 RPS4X MPG NOP58 SDAD1 SPATS2L PGRMC1 LUC7L3 DUS3L SSBP1 GTF2B VIM
CDC23 MRPS31 RECQL5 ACOT8 BPIFC DRG1 POLR1B DNAJC9 SCAMP3 RBM26 NOL8 MTIF2 RAB10 MCC VDAC1 ATP5MF GCN1 MARCKSL1 MED12 BAX SET SLC1A3 RPP30 NUCLEOLIN HSPA9
MED16 EIF4G1 HKDC1 NFAT5 OBSL1 SNRPD3 PPP2R1B SSRP1 MRPL48 HADHA ZC3HAV1 SEC61B ANAPC2 INTS2 ADRM1 USP10 GUF1 NUP205 LSM6 IGF2BP3 POLR1D PSMC5 XPA EXOSC1 SYNE1
NDUFS7 EPHX1 NFIC LARS1 ARNT XPOT MNAT1 CCDC124 SLC25A11 MRPL12 EIF3L RPL4 NMT1 MACF1 LDHB TIAL1 RASAL2 BRCA1 SEPTIN7 ANP32B CDIPT SNRPF H1-2 SLC1A5 SNRNP70
EIF3E DDX5 POLR2D DDA1 ZC3H15 BCLAF1 EXOSC6 DKC1 PKP3 IFIH1 RPL23 PPP2CB POLB PPP1CA PRRC2C FUBP1 AURKB LIG3 SLC25A12 SSR3 GTF3C1 CMAS RNMT RNASEH1 CDH1
EPB41L2 MRPS7 SRP14 SUPT6H RPL27 POLR3H RPS23 CHUK HSPH1 DNAJC7 INTS3 DAZAP1 PABPN1 NOB1 RPS25 PPP2R1A NELFB QARS RAB14 EIF2S1 SFXN1 SMU1 MRPS2 XPO1 SMARCA5
KDM1A H1-5 STT3A CTCF SLC39A7 PCBP1 SV2A DDX31 PRPF4 ELOC RFC3 HMGA1 YARS2 PLK1 RPL19 ZCCHC10 EML4 TCEAL1 GPC4 WWP1 MARS1 COBLL1 NPLOC4 TRIM29 RFC2
NPM1 ALYREF TBL2 MRPS14 NOP16 RCN2 TAF7 POLR2J ASF1A H1-3 IQGAP2 ANAPC5 ERCC3 U2AF1 FAM151B BCAP31 SLC3A2 CHCHD1 IPO4 SLC25A10 NOLC1 ASPH DHX9 MED25 NELFA
SRSF5 MED10 ELAVL1 POLR3D RARS1 PTRH2 RPS14 IMPDH2 PECR INTS5 DDX23 PNPLA6 LZTR1 TECR LARP4 PNKD DAP3 ATP1A1 TMEM214 EIF3K RANBP2 TRAFD1 SF3B5 RPS15A ERCC1
EEF1G UBA52 G3BP2 C3 RPS12 SF3B4 DNAJA1 SRPRB SLC25A1 ATAD3A MLLT11 POU2F1 RHBDD2 PSPC1 MRPS34 ATP5F1A KCTD12 DARS1 RARS2 SLC25A6 SEPTIN9 XPO5 RBM12 UFL1 INTS10
EPRS1 TRA2B CDC42EP1 TIMM50 INTS1 CAD LUC7L2 DNM2 ATP1B3 ZBTB9 CPSF2 H2BC15 UBE2O P3H1 NDUFA8 CHD4 CSNK2A2 PRPF31 EIF2S2 RPS11 NME2 POLG2 RPL8 RPS3A ERH
GTF2I TMED9 IPO7 HNRNPLL MSH2 EPB41L1 RAB6A HMGB2 ERLIN2 PTBP1 SART3 XAB2 TNPO2 UBB DNMT3B FANCI TCEA1 IKBKB DRAP1 CHCHD6 PDF NOA1 DCAF1 SOX9 TMED7
SLC2A1 POLR3B MED30 CPSF6 LSM1 TAF1 COPA SUPT16H RACK1 VAMP3 POP5 RBBP7 PCYOX1 COXFA4 NAA38 DDX54 RFC5 CLTA CDK7 ACLY RPS6 TARDBP POLR3A BYSL LIN28B
MTHFD2 SRSF2 AGK EEF1B2 DBR1 RPL23A HDAC6 TTN RANBP1 EXOSC4 METTL17 U2AF2 ARL8A RPL3 RPL29 NOP53 NONO H1-0 MTA2 MED4 RBM3 RPL10 TP53 LETM1 TMED10
MAIP1 TARS2 MCM3 EIF3M TXN MRPS9 MTA1 LMAN2 TM9SF2 RPS16 RTCB MED14 PARP2 SMARCC1 DPM1 RPS27L PPP1CC MICOS13 HNRNPH1 S100A11 MICU1 P4HB MAGED1 POLR3F G3BP1
RPL15 TUBB POLR1G ESYT2 RPL31 TNRC6B SAFB2 CSE1L CPSF1 RPL12 DHRS7 AHCTF1 ACTB RBM42 POLR2C HNRNPL RPLP1 CSTF2 H2BC1 SACM1L USP39 PSMD3 EIF3H AIMP2 CALM1
CDK8 H2BC21 LSG1 MED22 KLF16 SDF4 EIF3A RBM4 PCBP2 GEMIN5 TIMM10 RPS10 HSP90AA1 EEF2 RSL1D1 TRMT112 SMN2 SART1 ATXN2L USP7 NELFCD IKBKG NFIB SCO2 LAD1
DPY30 GTF3C3 ZC3H4 BSG HAX1 NDUFS3 SRRT RPL21 CRCP CCDC59 LIN7C FGFBP1 RPS4Y2 YWHAZ CAPRIN1 ERI1 DCD LSM2 FBL ATP5MG DNAJC11 ZNF787 SSR1 RUVBL1 RAB5C
HSP90AB1 LSM14A COX6C XRCC6 GTF2H4 EAF2 U2SURP HSPBP1 ERP44 THOC2 MPHOSPH10 SKIC3 NFIA RBM14 MED19 CAPZB CGGBP1 MRPS27 TUBB4B YBX1 PRRC2A NFIX CKAP5 RBM10 MRPS18C
BUD31 DIS3L2 NIPSNAP1 GTF3C6 NFATC2IP MED31 WDR5 DIS3 XRCC1 EEF1E1 RPL37 FAM162A STOML2 ECPAS TUBA1A TAGLN2 ANP32A ZNF281 RPA2 DDX20 MARCKS STRAP MAGED2 MAP4 UBE2C
MED13L SUPT4H1 AP1G1 GTF2F1 SLC7A5 NDUFAF4 TNPO3 RPLP2 GTF2E2 CSTF1 CFL1 MRPL17 CTNND1 TAF15 COX5A HSD17B12 MED11 UBC PUS7 TUFM KANSL3 TCOF1 YTHDF1 TOP1 FUS
PELO HNRNPA2B1 GTF3C5 RAD23A MSH3 CKAP4 HAUS7 YWHAE DAD1 MAMDC2 HCFC1 ELL2 STAT1 SMARCAL1 RPS7 AUP1 ATIC SRSF1 RAB7A POLR2L DDX21 HTATSF1 IGF2BP1 S100A8 CLPP
MED29 M6PR PLOD3 CLN6 CPT1A RPS8 NFKB1 ANXA2 DHX57 ELL NOP9 POLR2E NDUFA13 FNTA RUVBL2 PHB1 RPL27A STIP1 DHCR7 CELF1 ARCN1 RPL30 C19orf53 RAB21 GAR1
SLC25A21 RANGAP1 GTF2F2 ERCC2 NFKB2 RRP12 HBA2 SLIRP MAD2L1 HUWE1 TRIM11 YWHAB HPSE CCDC88C UBE2S NOP14 CUL1 RPL28 ATP5F1C UQCRC1 HNRNPUL2 CCT5 RPL11 ERCC4 SRSF4
EMG1 RPA3 UHRF1 ATXN10 FIP1L1 KIFC1 HNRNPH3 PRPF3 RBM27 SNRPA1 CCAR1 ATP5PF SYNGR1 ATP2A2 RPSA KHDRBS1 FN1 CDC42 RPS18 DECR2 LDHA FKBP8 HNRNPDL CDK9 SRSF11
TAF4B PRPF8 ZNG1F SERBP1 ILF2 STAT2 DHX16 RPL35 HSD17B4 SYNCRIP LMNA HSPA6 CCT2 SLC37A4 FEN1 TUBB2A HNRNPM TIMM13 COLGALT1 MRPS35 CHCHD3 TFPI TRMT61A SLC25A33 SF3B2
PRMT1 MRPS18B MARK2 RNF2 ADD3 H1-4 POLR3C PRMT5 CYB5R3 MED1 TIMM23 ILF3 LYZ CNBP GLUD1 CCDC85C TRMT6 DNALI1 CDC5L RPL14 VDAC2 PES1 RPL18A CD40 TMEM205
KPNB1 TRIM28 SSR4 SLC25A18 ITCH RPS26 RPL5 RPL18 RPS27 DDX50 DDX39B TICAM2 DDX1 POLR2B GPN3 RAB11A POLR3E POLDIP2 COX17 AIMP1 YTHDF2 NUDT21 PI4KA DDX56 TAF5
MED26 TUBA1C CPSF7 IGF2BP2 FAM186B TRAP1 SLC25A19 RECQL DNAJB1 POLD3 HEXIM2 IARS1 AFF1 CAMSAP3 PPP2R5C UBTF RPS2 FXR1 SF3B3 EXOC4 DDX42 SRSF6 NUP93 RFC4 GVINP1
PPP1CB ZRANB2 GANAB TUBB6 FOXK2 EIF4A1 SLC25A5 POLR1A PUF60 EXOSC5 SNRNP200 SHMT2 FUBP3 MTREX SLC25A3 WDR6 MCM4 PPP6R3 PRKDC MRPS11 SOX15 AGO3 RPL36A NDUFAF3 S100A10
CANX SMURF2 POLR1E ZCCHC8 PRP4K ST13 TMED2 HMGA2 SLC25A22 PRPF6 KDELR2 MLF2 EAF1 TUBB2B WWP2 RPL24 NSUN2 NOMO3 RPS9 CSTF3 TUBB3 MRPL40 SGPL1 DDOST CCNT1
HSPA4 FMR1 IMMT RPS17 AFF4 PPP2CA DDB2 H4C6 MED20 GNB3 IK RPN1 MED8 VAPA ATP5PB MED24 SLC25A4 EIF3G MED9 MTDH BAG3 RPL26 PPP2R5E RFT1 DDX17
CSDE1 MRM1 HNRNPAB CHP1 SRSF3 EIF3C ATP5MK RPL22 GTF2H2 PGGT1B HIGD1A SMAD6 HADHB EIF3D EIF3CL GIGYF1 LAMP1 H2AJ ACIN1 FAM120A MRPL11 RNPS1 PPIL4 NUSAP1 SNRPD2
CHD3 POLR2F MOGS RPL38 POLDIP3 PEG3 DNAJB11 PPP6C BARD1 DHX15 INTS6 FASTKD2 TIA1 LSM7 ALG1 NQO2 DTYMK A1CF MED17 BAG2 TNS2 CAVIN1 SKP1 DDB1 RPS20
OSBPL8 HEXIM1 TIMMDC1 SSB YBX3 TFB2M EIF4B NXF1 CSNK2A1 LMAN1 AIFM1 TMEM109 PSMC2 HNRNPU RPS13 REL VAT1 ADD1 KARS1 CCNT2 RPL10A PHB2 XRN2 ZFP91 MGME1
TRIM25 POLR2A POLR2I TCP1 DNAJA2 POLR2K NRF1 TMPO THAP11 OSGEP SYNJ2BP CLPX TAF10 MPO TDRD5 LRPPRC RPS28 SRP9 MED7 ANKRD30B STAT3 MED18 RPL26L1 RPS29 TRAF6
BUD23 SUMO2 MAT2A ERCC5 DDX52 INTS12 RPP38 AFG3L2 SDF2L1 MATR3 HMGB3 FANCD2 COL17A1 RPL6 METTL18 HNRNPA1 CEPT1 BZW1 XRCC5 IRAK1 TMLHE TSLIG2 COPG2 MRPS22 RTRAF
ARID3B ERCC6 EEF1A1 CIRBP PPP1R10 POLR2G SRSF7 RPL32 EIF1B H1-10 IFI16 PRPF19 FOXK1 EIF3F KPNA2 HMGB1 YTHDF3 HACD3 RPS24 LAGE3 TOX4 RPL36 RPS5 GTPBP10 SREK1
RPLP0 CYB5B TMEM33 RPL13 EHHADH CHCHD2 TSLIG3B AHNAK PNO1 USP34 TSR1 YBEY ZMPSTE24 NEDD8 MED23 THRAP3 SUPT5H SATB1 RBM39 SF3A1 RELA SMC4 HNF1A TFAM CSNK2B
NOC4L MYH10 NELFE PTBP3 COPB1 SPTLC1 CHERP RPS19 FAF1 MRPS28 CCT6A SDHA CHTF18 PSMD6 HNRNPR ATP5PO SF3A2 ELF1 HDLBP WDR77 KHSRP CCNC PNN UBR5 EIF2S3
ATP5PD RPL17 GATAD2A GTF2H1 DDX3X HNRNPC PEG10 HSPA4L DDX18 RPL7 EIF3B NUMA1 RANBP9 EXOSC2 SEC22B PLEC DIMT1 MYBBP1A CMSS1 MED21 SND1 MRPS23 USP11 UBR4 TOMM22
MCM5 HSPA8 IQGAP1 RFC1 VCP SEC61A1 SF3B1 EPB41L5 SLC25A13 ABHD12 GTF2H3 MED27 CLPB ERCC8 BANF1 STUB1 KRTCAP2 USP9X MMS19 RPS3 DECR1 ARID3A TTC1 CTDP1 TFRC
NARS2 HM13 SEPTIN2 PGRMC2 GCDH POLR1C UBAP2L RPL7A NFKBIB DR1 PTCD3

Gene set: POLR2H
polymerase (RNA) II (DNA directed) polypeptide H. The three eukaryotic RNA polymerases are complex multisubunit enzymes that play a central role in the transcription of nuclear genes. This gene encodes an essential and highly conserved subunit of RNA polymerase II that is shared by the other two eukaryotic DNA-directed RNA polymerases, I and III. Alternative splicing results in multiple transcript variants of this gene. [provided by RefSeq, Jul 2013] (NCBI Entrez Gene Database, 5437)
Link: http://www.ncbi.nlm.nih.gov/gene/5437
